RPL23
Homo sapiens, Enrichr library huMAP

Set type: proteins that physically interact with the named protein or belong to its complex
Resource: http://proteincomplexes.org/

Genes (88):
- ATP5F1A (ATP synthase F1 subunit alpha)
- BTF3 (basic transcription factor 3)
- BTF3L4 (basic transcription factor 3 like 4)
- EBNA1BP2 (EBNA1 binding protein 2)
- EEF1A1 (eukaryotic translation elongation factor 1 alpha 1)
- EEF1G (eukaryotic translation elongation factor 1 gamma)
- EEF2 (eukaryotic translation elongation factor 2)
- EIF2S1 (eukaryotic translation initiation factor 2 subunit alpha)
- EIF3B (eukaryotic translation initiation factor 3 subunit B)
- FAU (FAU ubiquitin like and ribosomal protein S30 fusion)
- FBL (fibrillarin rRNA 2'-O-methyltransferase)
- G3BP1 (G3BP stress granule assembly factor 1)
- G3BP2 (G3BP stress granule assembly factor 2)
- GRWD1 (glutamate rich WD repeat containing 1)
- HNRNPC (heterogeneous nuclear ribonucleoprotein C)
- HNRNPU (heterogeneous nuclear ribonucleoprotein U)
- HSP90AB1 (heat shock protein 90 alpha family class B member 1)
- MTHFD1 (methylenetetrahydrofolate dehydrogenase, cyclohydrolase and formyltetrahydrofolate synthetase 1)
- MTHFD1L (methylenetetrahydrofolate dehydrogenase (NADP+ dependent) 1 like)
- MYH7B (myosin heavy chain 7B)
- NAP1L1 (nucleosome assembly protein 1 like 1)
- NOLC1 (nucleolar and coiled-body phosphoprotein 1)
- NOP58 (NOP58 ribonucleoprotein)
- NPM1 (nucleophosmin 1)
- PABPC1 (poly(A) binding protein cytoplasmic 1)
- PES1 (pescadillo ribosomal biogenesis factor 1)
- RIOX2 (ribosomal oxygenase 2)
- RPF2 (ribosome production factor 2 homolog)
- RPL10 (ribosomal protein L10)
- RPL10A (ribosomal protein L10a)
- RPL11 (ribosomal protein L11)
- RPL12 (ribosomal protein L12)
- RPL13 (ribosomal protein L13)
- RPL14 (ribosomal protein L14)
- RPL15 (ribosomal protein L15)
- RPL18 (ribosomal protein L18)
- RPL21 (ribosomal protein L21)
- RPL22 (ribosomal protein L22)
- RPL23A (ribosomal protein L23a)
- RPL24 (ribosomal protein L24)
- RPL26 (ribosomal protein L26)
- RPL26L1 (ribosomal protein L26 like 1)
- RPL27 (ribosomal protein L27)
- RPL27A (ribosomal protein L27a)
- RPL3 (ribosomal protein L3)
- RPL30 (ribosomal protein L30)
- RPL34 (ribosomal protein L34)
- RPL35 (ribosomal protein L35)
- RPL35A (ribosomal protein L35a)
- RPL36 (ribosomal protein L36)
- RPL39 (ribosomal protein L39)
- RPL3L (ribosomal protein L3 like)
- RPL6 (ribosomal protein L6)
- RPL7 (ribosomal protein L7)
- RPL7A (ribosomal protein L7a)
- RPL9 (ribosomal protein L9)
- RPLP0 (ribosomal protein lateral stalk subunit P0)
- RPLP2 (ribosomal protein lateral stalk subunit P2)
- RPS12 (ribosomal protein S12)
- RPS13 (ribosomal protein S13)
- RPS14 (ribosomal protein S14)
- RPS15 (ribosomal protein S15)
- RPS15A (ribosomal protein S15a)
- RPS19 (ribosomal protein S19)
- RPS20 (ribosomal protein S20)
- RPS21 (ribosomal protein S21)
- RPS23 (ribosomal protein S23)
- RPS25 (ribosomal protein S25)
- RPS27 (ribosomal protein S27)
- RPS27A (ribosomal protein S27a)
- RPS3 (ribosomal protein S3)
- RPS3A (ribosomal protein S3A)
- RPS4X (ribosomal protein S4 X-linked)
- RPS5 (ribosomal protein S5)
- RPS7 (ribosomal protein S7)
- RPS8 (ribosomal protein S8)
- RPS9 (ribosomal protein S9)
- RPSA (ribosomal protein SA)
- RRBP1 (ribosome binding protein 1)
- SLC25A5 (solute carrier family 25 member 5)
- SLC25A6 (solute carrier family 25 member 6)
- SND1 (staphylococcal nuclease and tudor domain containing 1)
- SRP14 (signal recognition particle 14)
- SRPK1 (SRSF protein kinase 1)
- TPT1 (tumor protein, translationally-controlled 1)
- TUFM (Tu translation elongation factor, mitochondrial)
- YBX1 (Y-box binding protein 1)
- ZNF622 (zinc finger protein 622)
